mitochondrial translation
Schizosaccharomyces pombe, Gene Ontology annotations

The chemical reactions and pathways resulting in the formation of a protein in a mitochondrion. This is a ribosome-mediated process in which the information in messenger RNA (mRNA) is used to specify the sequence of amino acids in the protein; the mitochondrion has its own ribosomes and transfer RNAs, and uses a genetic code that differs from the nuclear code.

Identifier: GO:0032543
Synonyms: mitochondrial protein anabolism; mitochondrial protein biosynthesis; mitochondrial protein formation; mitochondrial protein synthesis; mitochondrial protein translation
Parent terms: is a translation; part of mitochondrial gene expression
Child terms with annotated genes: mitochondrial translational initiation (14); mitochondrial translational elongation (4); mitochondrial translational termination (5); tRNA aminoacylation for mitochondrial protein translation (5)
Aspect: biological process
Evidence codes: EXP inferred from experiment; IBA biological aspect of ancestor; IC inferred by curator; IEA electronic annotation; IGI genetic interaction; IMP mutant phenotype; ISM sequence model; ISO sequence orthology; ISS sequence or structural similarity; NAS non-traceable author statement

Genes annotated directly (99):
- aco2 (aconitase/ribosomal domain-containing protein): involved in, NAS PMID:18245278; IMP PMID:25724335
- bot1 (mitochondrial ribosomal protein subunit S45): involved in, IMP PMID:18245278; NAS PMID:18245278; IBA
- cbp7 (protein Cbp7): involved in, IGI with mug178 PMID:34634819
- cbp8 (protein Cbp8): involved in, EXP PMID:34634819
- cox24 (mitochondrial 37S ribosomal protein mS38): involved in, ISO
- fyv4 (mitochondrial 37S ribosomal protein mS41): involved in, NAS PMID:18245278; ISO
- grs1 (glycine--tRNA (Gly) ligase Grs1): involved in, IGI with SGD:S000000325 PMID:10874035
- gta1 (glutamyl-tRNA amidotransferase alpha subunit): involved in, IBA; IEA
- gta2 (glutamyl-tRNA amidotransferase beta subunit Gta2): involved in, IBA; IEA
- gta3 (protein Gta3): involved in, IC
- img1 (mitochondrial 54S ribosomal protein bL19m): involved in, NAS PMID:18245278; ISS
- img2 (mitochondrial 54S ribosomal protein mL49): involved in, NAS PMID:18245278; ISO
- mef2 (mitochondrial translation elongation factor G): involved in, IBA; IEA
- mhr1 (mitochondrial 54S ribosomal protein mL67): involved in, NAS PMID:18245278; IEA; ISO
- mrf1 (peptide chain release factor): involved in, EXP PMID:23892058; IEA
- mrh5 (RNA helicase): involved in, IMP PMID:34634819
- mrp10 (mitochondrial 37S ribosomal protein mS37): involved in, NAS PMID:18245278; IEA; IBA
- mrp11 (mitochondrial 54S ribosomal protein uL10m): involved in, NAS PMID:18245278; ISS
- mrp17 (mitochondrial 37S ribosomal protein bS6m): involved in, NAS PMID:18245278; ISS
- mrp2 (mitochondrial 37S ribosomal protein uS14m): involved in, NAS PMID:18245278; ISS; IBA
- mrp20 (mitochondrial 54S ribosomal protein uL23m): involved in, NAS PMID:18245278; IBA
- mrp21 (mitochondrial 37S ribosomal protein bS21m): involved in, NAS PMID:18245278; ISS
- mrp4 (mitochondrial 37S ribosomal protein uS2m): involved in, NAS PMID:18245278; ISS
- mrp49 (mitochondrial 54S ribosomal protein mL61): involved in, NAS PMID:18245278; ISO; IBA
- mrp5 (mitochondrial 37S ribosomal protein uS5m): involved in, NAS PMID:18245278; ISS
- mrp51 (mitochondrial 37S ribosomal protein bS1m): involved in, NAS PMID:18245278; EXP PMID:34634819
- mrp7 (mitochondrial 54S ribosomal protein bL27m): involved in, NAS PMID:18245278; ISS
- mrpl1 (mitochondrial 54S ribosomal protein uL1m): involved in, NAS PMID:18245278; ISS
- mrpl10 (mitochondrial 54S ribosomal protein uL15m): involved in, NAS PMID:18245278; ISS
- mrpl12 (mitochondrial 54S ribosomal protein bL12m): involved in, NAS PMID:18245278; ISM
- mrpl15 (mitochondrial 54S ribosomal protein mL57): involved in, NAS PMID:18245278; IEA; ISO
- mrpl16 (mitochondrial 54S ribosomal protein uL16m): involved in, NAS PMID:18245278; IBA
- mrpl17 (mitochondrial 54S ribosomal protein mL46): involved in, NAS PMID:18245278; ISS
- mrpl19 (mitochondrial 54S ribosomal protein uL11m): involved in, NAS PMID:18245278; ISS
- mrpl20 (mitochondrial 54S ribosomal protein mL58): involved in, NAS PMID:18245278; ISO; IBA
- mrpl22 (mitochondrial 54S ribosomal protein uL22m): involved in, NAS PMID:18245278; ISS
- mrpl23 (mitochondrial 54S ribosomal protein uL13m): involved in, NAS PMID:18245278; ISS
- mrpl24 (mitochondrial 54S ribosomal protein bL28m): involved in, NAS PMID:18245278; ISS
- mrpl25 (mitochondrial 54S ribosomal protein mL59): involved in, NAS PMID:18245278; ISS
- mrpl27 (mitochondrial ribosomal protein subunit L27): involved in, NAS PMID:18245278; ISO
- mrpl28 (mitochondrial 54S ribosomal protein mL40): involved in, NAS PMID:18245278; IEA; ISS
- mrpl3 (mitochondrial 54S ribosomal protein mL44): involved in, NAS PMID:18245278; ISS
- mrpl31 (mitochondrial 54S ribosomal protein mL60): involved in, NAS PMID:18245278; ISS; IBA
- mrpl32 (mitochondrial 54S ribosomal protein bL32m): involved in, NAS PMID:18245278; ISS; IBA
- mrpl33 (mitochondrial 54S ribosomal protein uL30m): involved in, NAS PMID:18245278; ISO
- mrpl35 (mitochondrial ribosomal protein subunit L35): involved in, NAS PMID:18245278; ISS
- mrpl37 (mitochondrial 54S ribosomal protein mL54): involved in, NAS PMID:18245278; ISS
- mrpl38 (mitochondrial 54S ribosomal protein uL14m Mrpl38): involved in, NAS PMID:18245278; ISS
- mrpl39 (mitochondrial ribosomal protein subunit bL33m): involved in, NAS PMID:18245278; ISS
- mrpl4 (mitochondrial 54S ribosomal protein uL29m): involved in, NAS PMID:18245278; IBA
- mrpl40 (mitochondrial 54S ribosomal protein uL24m): involved in, NAS PMID:18245278; ISS
- mrpl44 (mitochondrial 54S ribosomal protein mL53): involved in, NAS PMID:18245278; ISS; IBA
- mrpl50 (protein Mrpl50): involved in, NAS PMID:18245278; ISO
- mrpl51 (mitochondrial 54S ribosomal protein mL43): involved in, NAS PMID:18245278; IEA; ISS; IBA
- mrpl6 (mitochondrial 54S ribosomal protein uL6m): involved in, NAS PMID:18245278; ISS
- mrpl7 (mitochondrial 54S ribosomal protein uL5m): involved in, NAS PMID:18245278; ISO
- mrpl8 (mitochondrial 54S ribosomal protein bL17m): involved in, NAS PMID:18245278; ISS; IBA
- mrpl9 (mitochondrial 54S ribosomal protein uL3m): involved in, NAS PMID:18245278; ISS
- mrps12 (mitochondrial 37S ribosomal protein uS12m): involved in, ISS
- mrps16 (mitochondrial ribosomal protein subunit S16): involved in, NAS PMID:18245278; ISS
- mrps17 (mitochondrial 37S ribosomal protein uS17m): involved in, NAS PMID:18245278; ISS
- mrps18 (mitochondrial 37S ribosomal protein uS11m Mrps18): involved in, NAS PMID:18245278; ISS
- mrps26 (protein Mrps26): involved in, NAS PMID:18245278; ISO
- mrps28 (mitochondrial 37S ribosomal protein uS15m): involved in, NAS PMID:18245278; ISS
- mrps8 (mitochondrial 37S ribosomal protein uS8m): involved in, NAS PMID:18245278; ISS
- mrps9 (mitochondrial 37S ribosomal protein uS9m Mrps9): involved in, NAS PMID:18245278; ISS
- mrx14 (mitochondrial 54S ribosomal protein bL34m): involved in, NAS PMID:18245278; ISS
- mse1 (glutamyl--tRNA (Glu) ligase Mse1): involved in, ISS
- mtf2 (translation protein): involved in, EXP PMID:34634819
- mti2 (translation initiation factor IF-2Mt): involved in, IEA
- mug178 (mitochondrial 37S ribosomal protein bS1m): involved in, NAS PMID:18245278; IGI with cbp7 PMID:34634819
- nam9 (mitochondrial 37S ribosomal protein uS4m): involved in, NAS PMID:18245278; ISS
- new15 (mitochondrial 54S ribosomal protein bL35m): involved in, NAS PMID:18245278; ISM PMID:21270388
- ppr4 (translation regulator Ppr4): involved in, EXP PMID:34634819
- pth1 (peptidyl-tRNA hydrolase Pth1): involved in, ISO
- pth3 (peptide release factor): involved in, IEA
- pth4 (translation release factor): involved in, IEA
- rml2 (mitochondrial 54S ribosomal protein uL2m): involved in, NAS PMID:18245278; IBA
- rsm10 (mitochondrial 37S ribosomal protein uS10m): involved in, NAS PMID:18245278; ISS
- rsm18 (mitochondrial 37S ribosomal protein bS18m): involved in, NAS PMID:18245278; ISS
- rsm19 (mitochondrial 37S ribosomal protein uS19m): involved in, NAS PMID:18245278; ISS
- rsm23 (mitochondrial 37S ribosomal protein mS29): involved in, NAS PMID:18245278; IEA; ISS
- rsm24 (mitochondrial 37S ribosomal protein mS35): involved in, NAS PMID:18245278; IEA; ISS
- rsm25 (mitochondrial 37S ribosomal protein mS23): involved in, NAS PMID:18245278; ISS
- rsm27 (mitochondrial 37S ribosomal protein mS33): involved in, NAS PMID:18245278; ISS
- rsm7 (mitochondrial 37S ribosomal protein uS7m): involved in, NAS PMID:18245278; ISS
- rtc6 (mitochondrial 54S ribosomal protein bL36m): involved in, IC; NAS PMID:18245278
- sls1 (translation factor Sls1): involved in, EXP PMID:34634819
- snr1 (mitochondrial 37S ribosomal protein mS47): involved in, NAS PMID:18245278; ISO
- SPOM_SPAC29E6.06C (cysteine--tRNA(Cys) ligase Crs1): involved in, IC
- SPOM_SPBC16A3.14 (mitochondrial ribosomal protein subunit S26): involved in, NAS PMID:18245278; ISO
- SPOM_SPBC3H7.04 (mitochondrial 37S ribosomal protein mS42): involved in, NAS PMID:18245278; ISO
- SPOM_SPCC777.17C (mitochondrial ribosomal protein subunit L9): involved in, NAS PMID:18245278; ISS
- sws2 (mitochondrial 37S ribosomal protein uS13m): involved in, NAS PMID:18245278; ISO
- tam9 (mitochondrial 54S ribosomal protein bL31m): involved in, NAS PMID:18245278; IEA; ISO PMID:21270388
- tuf1 (translation elongation factor EF-Tu Tuf1): involved in, ISS
- var1 (mitochondrial ribosomal small subunit Var1): involved in, NAS PMID:18245278; ISO
- vrs2 (valine--tRNA (Val) ligase Vrs2/Vas2): involved in, EXP PMID:20106903
- yml6 (mitochondrial 54S ribosomal protein uL4m): involved in, NAS PMID:18245278; ISS

Genes annotated directly: involved in, NAS (6):
- cox1101 (rsm22-cox11 tandem protein cox1101)
- msk1 (lysine--tRNA (Lys) ligase)
- msf1 (phenylalanyl-tRNA synthetase)
- SPOM_SPAC24C9.09 (threonine--tRNA (Thr) ligase)
- cox1102 (rsm22-cox11 tandem protein cox1102)
- msm1 (methionine--tRNA (Met) ligase)

Genes annotated directly: involved in, IBA (4):
hrs1, ism1, mrs1, SPOM_SPAC4G8.09

Shown not to apply (2):
- cbp3 (ubiquinol cytochrome-c reductase assembly protein Cbp3): involved in, IMP PMID:22349564
- cbp6 (respiratory chain complex assembly protein Cbp6): involved in, IMP PMID:22349564

Complexes and other annotated entities (2):
- 37S mitochondrial small ribosomal subunit: involved in, NAS PMID:18245278
- 54S mitochondrial large ribosomal subunit: involved in, NAS PMID:18245278

Further genes annotated to more specific terms (14):
- ala1 (alanine--tRNA (Ala) ligase Ala1)
- dia4 (serine--tRNA (Ser) ligase)
- fmt1 (methionyl-tRNA formyltransferase Fmt1)
- guf1 (GTPase GUF1)
- mdm28 (putative potassium ion transporter Mdm28)
- mef1 (mitochondrial translation elongation factor G)
- mpa1 (protein Mpa1)
- msw1 (tryptophan--tRNA (Trp) ligase Msw1)
- mti3 (mitochondrial translation initiation factor)
- mtq1 (S-adenosylmethionine-dependent methyltransferase)
- ppr10 (protein Ppr10)
- rrf1 (translation termination factor Rrf1)
- SPOM_SPCC576.06C (tyrosine--tRNA (Tyr) ligase)
- tsf1 (translation elongation factor EF-Ts Tsf1)
